microRNA set: GO0008568 microtubule severing atpase activity
Species: Homo sapiens
Database: miEAA, miRWalk GO mature

microRNAs (19):
hsa-let-7d-5p hsa-let-7e-5p hsa-miR-103a-3p hsa-miR-106b-5p hsa-miR-122-5p hsa-miR-124-3p hsa-miR-130b-3p hsa-miR-132-3p hsa-miR-16-5p hsa-miR-186-5p hsa-miR-192-5p hsa-miR-196a-5p hsa-miR-19b-3p hsa-miR-218-5p hsa-miR-25-3p hsa-miR-328-3p hsa-miR-548h-5p hsa-miR-548j-5p hsa-miR-93-5p
